chemical compound accumulation: decreased (hydrogen sulfide)
Saccharomyces cerevisiae S288C, Saccharomyces Genome Database phenotype annotations

Parent terms: is a chemical compound accumulation: decreased

Genes whose perturbation gives this phenotype (181):
- AAH1: null, systematic mutation set, cysteine supplementation (500 mg/L) PMID:25517415
- ABP140: null, systematic mutation set, cysteine supplementation (500 mg/L) PMID:25517415
- ADE1: null, systematic mutation set, cysteine supplementation (500 mg/L) PMID:25517415
- ADE2: null, systematic mutation set, cysteine supplementation (500 mg/L) PMID:25517415
- ADE57: null, systematic mutation set, cysteine supplementation (500 mg/L) PMID:25517415
- ADE6: null, systematic mutation set, cysteine supplementation (500 mg/L) PMID:25517415
- ADE8: null, systematic mutation set, cysteine supplementation (500 mg/L) PMID:25517415
- ADO1: null, systematic mutation set, cysteine supplementation (500 mg/L) PMID:25517415
- AIM6: null, systematic mutation set, cysteine supplementation (500 mg/L) PMID:25517415
- ALG3: null, systematic mutation set, cysteine supplementation (500 mg/L) PMID:25517415
- ALR2: null, systematic mutation set, cysteine supplementation (500 mg/L) PMID:25517415
- APT2: null, systematic mutation set, cysteine supplementation (500 mg/L) PMID:25517415
- ARO2: null, systematic mutation set, cysteine supplementation (500 mg/L) PMID:25517415
- ARO7: null, systematic mutation set, cysteine supplementation (500 mg/L) PMID:25517415
- ASF1: null, systematic mutation set, cysteine supplementation (500 mg/L) PMID:25517415
- ASN2: null, systematic mutation set, cysteine supplementation (500 mg/L) PMID:25517415
- ATG18: null, systematic mutation set, cysteine supplementation (500 mg/L) PMID:25517415
- AVT7 (Avt7p): null, systematic mutation set, cysteine supplementation (500 mg/L) PMID:25517415
- BAS1: null, systematic mutation set, cysteine supplementation (500 mg/L) PMID:25517415
- BRP1: null, systematic mutation set, cysteine supplementation (500 mg/L) PMID:25517415
- BUD19: null, systematic mutation set, cysteine supplementation (500 mg/L) PMID:25517415
- BUD31: null, systematic mutation set, cysteine supplementation (500 mg/L) PMID:25517415
- CBP1: null, systematic mutation set, cysteine supplementation (500 mg/L) PMID:25517415
- CCR4: null, systematic mutation set, cysteine supplementation (500 mg/L) PMID:25517415
- CCZ1: null, systematic mutation set, cysteine supplementation (500 mg/L) PMID:25517415
- CDH1: null, systematic mutation set, cysteine supplementation (500 mg/L) PMID:25517415
- CGR1: null, systematic mutation set, cysteine supplementation (500 mg/L) PMID:25517415
- COG1: null, systematic mutation set, cysteine supplementation (500 mg/L) PMID:25517415
- CSG2: null, systematic mutation set, cysteine supplementation (500 mg/L) PMID:25517415
- CYS4: null, classical genetics, SD-Met-Cys+Glu+Bi PMID:36379252
- DBP3: null, systematic mutation set, cysteine supplementation (500 mg/L) PMID:25517415
- DBP7: null, systematic mutation set, cysteine supplementation (500 mg/L) PMID:25517415
- DSE1: null, systematic mutation set, cysteine supplementation (500 mg/L) PMID:25517415
- ECM32 (RNA helicase): null, systematic mutation set, cysteine supplementation (500 mg/L) PMID:25517415
- ELO3: null, systematic mutation set, cysteine supplementation (500 mg/L) PMID:25517415
- END3: null, systematic mutation set, cysteine supplementation (500 mg/L) PMID:25517415
- FKS1: null, systematic mutation set, cysteine supplementation (500 mg/L) PMID:25517415
- FMP23: null, systematic mutation set, cysteine supplementation (500 mg/L) PMID:25517415
- FRT2: null, systematic mutation set, cysteine supplementation (500 mg/L) PMID:25517415
- FUR4: null, systematic mutation set, cysteine supplementation (500 mg/L) PMID:25517415
- FYV12: null, systematic mutation set, cysteine supplementation (500 mg/L) PMID:25517415
- FYV6: null, systematic mutation set, cysteine supplementation (500 mg/L) PMID:25517415
- FYV7: null, systematic mutation set, cysteine supplementation (500 mg/L) PMID:25517415
- GCR2: null, systematic mutation set, cysteine supplementation (500 mg/L) PMID:25517415
- GIN4: null, systematic mutation set, cysteine supplementation (500 mg/L) PMID:25517415
- GTF1: null, systematic mutation set, cysteine supplementation (500 mg/L) PMID:25517415
- GTR2: null, systematic mutation set, cysteine supplementation (500 mg/L) PMID:25517415
- GYP7: null, systematic mutation set, cysteine supplementation (500 mg/L) PMID:25517415
- HAB1: null, systematic mutation set, cysteine supplementation (500 mg/L) PMID:25517415
- HEL2 (E3 ubiquitin-protein ligase HEL2): null, systematic mutation set, cysteine supplementation (500 mg/L) PMID:25517415
- HMO1: null, systematic mutation set, cysteine supplementation (500 mg/L) PMID:25517415
- HOB2: null, systematic mutation set, cysteine supplementation (500 mg/L) PMID:25517415
- HOM2: null, systematic mutation set, cysteine supplementation (500 mg/L) PMID:25517415
- HSL7: null, systematic mutation set, cysteine supplementation (500 mg/L) PMID:25517415
- HSP31: null, systematic mutation set, cysteine supplementation (500 mg/L) PMID:25517415
- INP51: null, systematic mutation set, cysteine supplementation (500 mg/L) PMID:25517415
- IPK1: null, systematic mutation set, cysteine supplementation (500 mg/L) PMID:25517415
- KIN3: null, systematic mutation set, cysteine supplementation (500 mg/L) PMID:25517415
- LDB19: null, systematic mutation set, cysteine supplementation (500 mg/L) PMID:25517415
- LOC1: null, systematic mutation set, cysteine supplementation (500 mg/L) PMID:25517415
- LPD1: null, systematic mutation set, cysteine supplementation (500 mg/L) PMID:25517415
- LSM1: null, systematic mutation set, cysteine supplementation (500 mg/L) PMID:25517415
- LST4: null, systematic mutation set, cysteine supplementation (500 mg/L) PMID:25517415
- LTE1: null, systematic mutation set, cysteine supplementation (500 mg/L) PMID:25517415
- MAK31: null, systematic mutation set, cysteine supplementation (500 mg/L) PMID:25517415
- MEH1: null, systematic mutation set, cysteine supplementation (500 mg/L) PMID:25517415
- MET13: null, classical genetics, SD-Met-Cys+Glu+Bi PMID:36379252
- MET22: null, systematic mutation set, cysteine supplementation (500 mg/L) PMID:25517415
- MGT1: null, systematic mutation set, cysteine supplementation (500 mg/L) PMID:25517415
- MIL1: null, systematic mutation set, cysteine supplementation (500 mg/L) PMID:25517415
- MIX14: null, systematic mutation set, cysteine supplementation (500 mg/L) PMID:25517415
- MNN10: null, systematic mutation set, cysteine supplementation (500 mg/L) PMID:25517415
- MNN11: null, systematic mutation set, cysteine supplementation (500 mg/L) PMID:25517415
- MON1: null, systematic mutation set, cysteine supplementation (500 mg/L) PMID:25517415
- MRPL24: null, systematic mutation set, cysteine supplementation (500 mg/L) PMID:25517415
- NEW1: null, systematic mutation set, cysteine supplementation (500 mg/L) PMID:25517415
- NPT1: null, systematic mutation set, cysteine supplementation (500 mg/L) PMID:25517415
- OCA5: null, systematic mutation set, cysteine supplementation (500 mg/L) PMID:25517415
- OCH1: null, systematic mutation set, cysteine supplementation (500 mg/L) PMID:25517415
- PEP12: null, systematic mutation set, cysteine supplementation (500 mg/L) PMID:25517415
- PEX32: null, systematic mutation set, cysteine supplementation (500 mg/L) PMID:25517415
- PFF1: null, systematic mutation set, cysteine supplementation (500 mg/L) PMID:25517415
- PHO13: null, systematic mutation set, cysteine supplementation (500 mg/L) PMID:25517415
- PIB2: null, systematic mutation set, cysteine supplementation (500 mg/L) PMID:25517415
- PIH1: null, systematic mutation set, cysteine supplementation (500 mg/L) PMID:25517415
- PKH1: null, systematic mutation set, cysteine supplementation (500 mg/L) PMID:25517415
- PPT1: null, systematic mutation set, cysteine supplementation (500 mg/L) PMID:25517415
- PPZ1: null, systematic mutation set, cysteine supplementation (500 mg/L) PMID:25517415
- PRO2: null, systematic mutation set, cysteine supplementation (500 mg/L) PMID:25517415
- PSP2: null, systematic mutation set, cysteine supplementation (500 mg/L) PMID:25517415
- PSY1: null, systematic mutation set, cysteine supplementation (500 mg/L) PMID:25517415
- PUF6: null, systematic mutation set, cysteine supplementation (500 mg/L) PMID:25517415
- RAD6 (E2 ubiquitin-conjugating protein RAD6): null, systematic mutation set, cysteine supplementation (500 mg/L) PMID:25517415
- RAI1: null, systematic mutation set, cysteine supplementation (500 mg/L) PMID:25517415
- RMR1: null, systematic mutation set, cysteine supplementation (500 mg/L) PMID:25517415
- RNR4: null, systematic mutation set, cysteine supplementation (500 mg/L) PMID:25517415
- RNY1: null, systematic mutation set, cysteine supplementation (500 mg/L) PMID:25517415
- RPL19A (60S ribosomal protein eL19 RPL19A): null, systematic mutation set, cysteine supplementation (500 mg/L) PMID:25517415
- RPL19B (60S ribosomal protein eL19 RPL19B): null, systematic mutation set, cysteine supplementation (500 mg/L) PMID:25517415
- RPL23A: null, systematic mutation set, cysteine supplementation (500 mg/L) PMID:25517415
- RPL23B: null, systematic mutation set, cysteine supplementation (500 mg/L) PMID:25517415
- RPL24A: null, systematic mutation set, cysteine supplementation (500 mg/L) PMID:25517415
- RPL27A: null, systematic mutation set, cysteine supplementation (500 mg/L) PMID:25517415
- RPL29: null, systematic mutation set, cysteine supplementation (500 mg/L) PMID:25517415
- RPL2A: null, systematic mutation set, cysteine supplementation (500 mg/L) PMID:25517415
- RPL35A: null, systematic mutation set, cysteine supplementation (500 mg/L) PMID:25517415
- RPL37B: null, systematic mutation set, cysteine supplementation (500 mg/L) PMID:25517415
- RPL6B: null, systematic mutation set, cysteine supplementation (500 mg/L) PMID:25517415
- RPL7A (60S ribosomal protein uL30 RPL7A): null, systematic mutation set, cysteine supplementation (500 mg/L) PMID:25517415
- RPL8A: null, systematic mutation set, cysteine supplementation (500 mg/L) PMID:25517415
- RPL9A: null, systematic mutation set, cysteine supplementation (500 mg/L) PMID:25517415
- RPP2B: null, systematic mutation set, cysteine supplementation (500 mg/L) PMID:25517415
- RPS10B: null, systematic mutation set, cysteine supplementation (500 mg/L) PMID:25517415
- RPS25A: null, systematic mutation set, cysteine supplementation (500 mg/L) PMID:25517415
- RPS27B: null, systematic mutation set, cysteine supplementation (500 mg/L) PMID:25517415
- RPS30B (40S ribosomal protein eS30 RPS30B): null, systematic mutation set, cysteine supplementation (500 mg/L) PMID:25517415
- RPS6B: null, systematic mutation set, cysteine supplementation (500 mg/L) PMID:25517415
- RPS8A (40S ribosomal protein eS8 RPS8A): null, systematic mutation set, cysteine supplementation (500 mg/L) PMID:25517415
- RRD1: null, systematic mutation set, cysteine supplementation (500 mg/L) PMID:25517415
- RRF1: null, systematic mutation set, cysteine supplementation (500 mg/L) PMID:25517415
- RTS1: null, systematic mutation set, cysteine supplementation (500 mg/L) PMID:25517415
- SAC1: null, systematic mutation set, cysteine supplementation (500 mg/L) PMID:25517415
- SER1: null, systematic mutation set, cysteine supplementation (500 mg/L) PMID:25517415
- SHM2: null, systematic mutation set, cysteine supplementation (500 mg/L) PMID:25517415
- SHP1: null, systematic mutation set, cysteine supplementation (500 mg/L) PMID:25517415
- SKY1: null, systematic mutation set, cysteine supplementation (500 mg/L) PMID:25517415
- SLA1: null, systematic mutation set, cysteine supplementation (500 mg/L) PMID:25517415
- SLG1: null, systematic mutation set, cysteine supplementation (500 mg/L) PMID:25517415
- SLM6 (Slm6p): null, systematic mutation set, cysteine supplementation (500 mg/L) PMID:25517415
- SMY2: null, systematic mutation set, cysteine supplementation (500 mg/L) PMID:25517415
- SND3: null, systematic mutation set, cysteine supplementation (500 mg/L) PMID:25517415
- SNF12: null, systematic mutation set, cysteine supplementation (500 mg/L) PMID:25517415
- SPS22: null, systematic mutation set, cysteine supplementation (500 mg/L) PMID:25517415
- SPT7: null, systematic mutation set, cysteine supplementation (500 mg/L) PMID:25517415
- SSF1: null, systematic mutation set, cysteine supplementation (500 mg/L) PMID:25517415
- SUL1: reduction of function, homozygous diploid, 67% decrease in the production of hydrogen sulfide in chemically defined grape juice medium and 91.5 PMID:33560525
- SUL2: reduction of function, homozygous diploid, 88.7% decrease in the production of hydrogen sulfide in chemically defined grape juice medium and 87 PMID:33560525
- TDH3: null, systematic mutation set, cysteine supplementation (500 mg/L) PMID:25517415
- THI74 (Thi74p): null, systematic mutation set, cysteine supplementation (500 mg/L) PMID:25517415
- TKL1: null, systematic mutation set, cysteine supplementation (500 mg/L) PMID:25517415
- TMN3: null, systematic mutation set, cysteine supplementation (500 mg/L) PMID:25517415
- TRP2: null, systematic mutation set, cysteine supplementation (500 mg/L) PMID:25517415
- TSR3: null, systematic mutation set, cysteine supplementation (500 mg/L) PMID:25517415
- TUS1: null, systematic mutation set, cysteine supplementation (500 mg/L) PMID:25517415
- TYE7: null, systematic mutation set, cysteine supplementation (500 mg/L) PMID:25517415
- UME6: null, systematic mutation set, cysteine supplementation (500 mg/L) PMID:25517415
- VAM7 (Vam7p): null, systematic mutation set, cysteine supplementation (500 mg/L) PMID:25517415
- VID27: null, systematic mutation set, cysteine supplementation (500 mg/L) PMID:25517415
- VIP1: null, systematic mutation set, cysteine supplementation (500 mg/L) PMID:25517415
- VMA10: null, systematic mutation set, cysteine supplementation (500 mg/L) PMID:25517415
- VMA13: null, systematic mutation set, cysteine supplementation (500 mg/L) PMID:25517415
- VMA21: null, systematic mutation set, cysteine supplementation (500 mg/L) PMID:25517415
- VMA22: null, systematic mutation set, cysteine supplementation (500 mg/L) PMID:25517415
- VMA3: null, systematic mutation set, cysteine supplementation (500 mg/L) PMID:25517415
- VMA5: null, systematic mutation set, cysteine supplementation (500 mg/L) PMID:25517415
- VMA8: null, systematic mutation set, cysteine supplementation (500 mg/L) PMID:25517415
- VPH2: null, systematic mutation set, cysteine supplementation (500 mg/L) PMID:25517415
- VPS1: null, systematic mutation set, cysteine supplementation (500 mg/L) PMID:25517415
- VPS3: null, systematic mutation set, cysteine supplementation (500 mg/L) PMID:25517415
- VPS45: null, systematic mutation set, cysteine supplementation (500 mg/L) PMID:25517415
- VPS52: null, systematic mutation set, cysteine supplementation (500 mg/L) PMID:25517415
- VTS1: null, systematic mutation set, cysteine supplementation (500 mg/L) PMID:25517415
- WHI4: null, systematic mutation set, cysteine supplementation (500 mg/L) PMID:25517415
- XRN1 (chromatin-binding exonuclease XRN1): null, systematic mutation set, cysteine supplementation (500 mg/L) PMID:25517415
- YAR1: null, systematic mutation set, cysteine supplementation (500 mg/L) PMID:25517415
- YBL100C: null, systematic mutation set, cysteine supplementation (500 mg/L) PMID:25517415
- YCK3: null, systematic mutation set, cysteine supplementation (500 mg/L) PMID:25517415
- YCL007C: null, systematic mutation set, cysteine supplementation (500 mg/L) PMID:25517415
- YCR102C: null, systematic mutation set, cysteine supplementation (500 mg/L) PMID:25517415
- YDL199C: null, systematic mutation set, cysteine supplementation (500 mg/L) PMID:25517415
- YDR010C: null, systematic mutation set, cysteine supplementation (500 mg/L) PMID:25517415
- YDR417C: null, systematic mutation set, cysteine supplementation (500 mg/L) PMID:25517415
- YER186C: null, systematic mutation set, cysteine supplementation (500 mg/L) PMID:25517415
- YER187W: null, systematic mutation set, cysteine supplementation (500 mg/L) PMID:25517415
- YJR096W (aldo-keto reductase superfamily protein): null, systematic mutation set, cysteine supplementation (500 mg/L) PMID:25517415
- YKL118W: null, systematic mutation set, cysteine supplementation (500 mg/L) PMID:25517415
- YOL036W: null, systematic mutation set, cysteine supplementation (500 mg/L) PMID:25517415
- YOR309C: null, systematic mutation set, cysteine supplementation (500 mg/L) PMID:25517415
- YPL102C: null, systematic mutation set, cysteine supplementation (500 mg/L) PMID:25517415
- YPT10: null, systematic mutation set, cysteine supplementation (500 mg/L) PMID:25517415
- YVH1: null, systematic mutation set, cysteine supplementation (500 mg/L) PMID:25517415
